Set: PMC8368024-41598 2021 96095 MOESM2 ESM.xlsx-Up-regulated cluster-Unnamed 0
Species: Homo sapiens
Database: Enrichr library Rummagene signatures
Study: PMC8368024
Set type: gene sets mined from supplementary tables of open-access papers
Resource: https://rummagene.com/

Labelled up (212):
IFIT1B, PCBP2, RANBP10, NUDT4, CCDC18, KLHL18, THAP11, RPL37, KAT2B, PPP1CB, MKRN1, FAM133B, PI4K2B, RPL32, GKAP1, RBX1, WDR59, DPH3, BBS7, PCMTD2, PPM1A, MICAL2, NFIA, COX6B1, CCDC91,
TPT1P8, BCL2L13, TMEM14B, SPECC1, ASCC2, GMPR, CMBL, CCDC7, SCLT1, TFDP1, CCT2, ISCU, ITGB3BP, LARP1B, MGST3, DPH3P1, MTCH1, PLD6, KICS2, PCGF5, MRPL14, RPS13, RAB2B, HBB, SMC4,
PSMF1, BNIP3L, ADD1, GMPS, ZRANB1, TFDP3, CDKL1, MBNL3, NCOA4, YOD1, IFT52, DENND4A, UQCR11, MARCHF6, HBD, COPS3, SNCA, TIMM23B, ADIPOR1, OPA1, UXT, RAB6B, TNS1, KANK2, OST4,
DCAF10, ANAPC13, RHBDD1, CDIPT, FAM204A, ACYP1, PPDPF, HDGF, FEM1B, GPR146, KEL, CISD2, SYF2, ENTPD5, BCL2L1, TOGARAM1, MARCHF2, KCMF1, CNTLN, REXO2, KLF10, IFIT1, RPL35A, CDC42EP4, MFN2,
FKBP1B, NAP1L4, UBB, CHPT1, TMEM70, FLACC1, TMEM14EP, RAP2A, CCNI, VRK1, CCNG1, BMP2K, BTF3, NKAPD1, TLCD4, RNF139, FECH, AHSP, TMEM14DP, MKRN4P, SMDT1, CREG1, TENT5C, HTRA2, LZTFL1,
SH3GLB2, TXNL4A, RPL21, ABHD4, TRIM10, GSPT1, FAM133A, ZDHHC2, ATOSB, NEK1, MCUR1, JAZF1, VAPB, TBCEL, PIGC, EIF1B, CCT4, RNF14, TTC1, FBXO9, MAN1A2, LRRCC1, HBE1, PLAG1, SLC14A1,
AIDA, SLF1, BIRC2, RNF11, FUNDC2, SNX3, ORC4, ATP5F1C, XK, EIF5, PBX1, TMEM14C, PRDX6, TBPL1, CYB5R3, NAPG, TBL1XR1, KIF20B, PCTP, RIOK2, ABCC4, COXFA4, USP12, HEXIM1, CCNDBP1,
AKAP7, TRMT5, EPB42, TPT1, CAPRIN2, MXI1, YIPF6, WNK1, ALAS2, CCDC15, TANGO2, PALS2, NAA11, RILP, SPTB, TRIM58, RPL30, TRAK2, STMP1, SELENBP1, EVI2A, SLC25A53, POLR1D, UBA52, ZFAND5,
TPGS2, SIAH2, TIMM23, COX20, CENPK, YBX1, MXD4, COA8, COPS5, DCTPP1, CYBRD1, SLC2A1
